GAD Gene-Disease Associations
Organism: Homo sapiens
Source: Harmonizome
Gene-disease associations curated from genetic association studies

## alopecia areata;
A hypersensitivity reaction type II disease resulting in the loss of hair on the scalp and elsewhere on the body initially causing bald spots. (Human Disease Ontology, DOID_986)
Genes: NOS3

## chondrocalcinosis; hemochromatosis
disease cluster belonging to disease group unknown (Genetic Association Database)
Genes: HFE

## eosinophilia
Genes: IL10, IL5, STAT6

## helminthiasis; schistosomiasis japonica
disease cluster belonging to disease group infection (Genetic Association Database)
Genes: IL5

## cyclosporine pharmacokinetics
disease cluster belonging to disease group pharmacogenomic (Genetic Association Database)
Genes: CYP3A5

## epilepsies, myoclonic;
Genes: CACNB4, GABRG2, SCN1B

## cataplexy; narcolepsy
disease cluster belonging to disease group unknown (Genetic Association Database)
Genes: HLA-DQB1, HLA-DRB1, MX2

## acenocoumarol anticoagulation
disease cluster belonging to disease group pharmacogenomic (Genetic Association Database)
Genes: CYP2C9, VKORC1

## leprosy, lepromatous; leprosy, tuberculoid
disease cluster belonging to disease group infection (Genetic Association Database)
Genes: HLA-DQA1, HLA-DQB1, HLA-DRB1

## gastroenteritis
A gastrointestinal system infectious disease that involves inflammation of the lining of the stomach and small and large intestines, which is caused by viruses, bacteria, or parasites. Chemicals and drugs also cause gastroenteritis. The symptoms include diarrhea, loss of appetite, nausea, vomiting, cramps, and discomfort in the abdomen. (Human Disease Ontology, DOID_2326)
Genes: IL10, IL1B, IL1RN, IL6

## 4'-hydroxymephenytoin; s/r-mephenytoin
disease cluster belonging to disease group metabolic (Genetic Association Database)
Genes: CYP2C19

## pmv after cabg
disease cluster belonging to disease group other (Genetic Association Database)
Genes: ACE

## prenatal viability
disease cluster belonging to disease group cancer (Genetic Association Database)
Genes: BRCA2

## endolymphatic hydrops; meniere disease
disease cluster belonging to disease group unknown (Genetic Association Database)
Genes: ADD1, ADD2, ADD3

## cognitive decline
Loss of previously present mental abilities, generally in adults. (Human Phenotype Ontology, HP_0001268)
Genes: ACE, APOE, MPO

## urinary mutagenicity
disease cluster belonging to disease group unknown (Genetic Association Database)
Genes: CYP1A2, NAT2

## galactosemia; hyperphenylalaninaemia
disease cluster belonging to disease group metabolic (Genetic Association Database)
Genes: GALT, PAH

## red cell folate concentrations
disease cluster belonging to disease group hematological (Genetic Association Database)
Genes: SLC19A1

## mild dyslipidemia
disease cluster belonging to disease group other (Genetic Association Database)
Genes: APOE

## kidney stone disease
disease cluster belonging to disease group renal (Genetic Association Database)
Genes: CALCR, CASR, VDR

## fibrosing alveolitis
disease cluster belonging to disease group other (Genetic Association Database)
Genes: TNF

## tacrolimus phamacokinetics
disease cluster belonging to disease group pharmacogenomic (Genetic Association Database)
Genes: ABCB1, CYP3A5

## aggression; impusivity; sensation seeking
disease cluster belonging to disease group unknown (Genetic Association Database)
Genes: SLC6A4

## choroiditis; macular degeneration
disease cluster belonging to disease group vision (Genetic Association Database)
Genes: ARMS2, CFB, CFH, HTRA1

## anger
Genes: PPP1R1B

## tension-type headache
A type of headache that last hours with continuous pain of mild or moderate intensity, bilateral location, a pressing/tightening (non-pulsating) quality and that is not aggravated by routine physical activity such as walking or climbing stairs. (Human Phenotype Ontology, HP_0012228)
Genes: SLC6A4

## osteomyelitis
A bone inflammation disease that results_from infection located_in bone and located_in bone marrow. (Experimental Factor Ontology, EFO_0003102)
Genes: IL1A, IL4, IL6

## lymphohistiocytosis, hemophagocytic
Genes: PRF1, STX11, TNF, UNC13D

## ferritin; transferrin saturation
disease cluster belonging to disease group unknown (Genetic Association Database)
Genes: HFE

## aggressive human behaviors
disease cluster belonging to disease group psych (Genetic Association Database)
Genes: HTR1B

